ZSCAN12
Homo sapiens, Enrichr library BioPlex 2017

Set type: proteins that physically interact with the named protein or belong to its complex
Resource: http://bioplex.hms.harvard.edu/

Genes (27):
PGK2, TGM1, GSDMA, RNASE7, A2ML1, CTSV, EVPL, HAL, ALOX12B, CALML3, DMKN, ME1, IVL, CPM, CST6, EPPK1, IL37, FLG, ECM1, NCCRP1, LORICRIN, ALOXE3, ASAH1, SBSN, SERPINA12,
CPA4, KPRP
